GO term: molybdenum ion binding
Species: Arabidopsis thaliana
Database: Gene Ontology annotations
Description: Binding to a molybdenum ion (Mo).
Identifier: GO:0030151
Synonyms: Mo ion binding; molybdenum binding
Parent terms: is a transition metal ion binding
Aspect: molecular function
Evidence codes: IDA direct assay; IEA electronic annotation; ISS sequence or structural similarity

Genes annotated directly (3):
- B73 (molybdopterin biosynthesis CNX1 protein / molybdenum cofactor biosynthesis enzyme CNX1 (CNX1)): enables, IDA PMID:9341109
- NIA2 (nitrate reductase 2): enables, IEA; ISS
- NIA1 (nitrate reductase 1): enables, IEA; ISS

Genes annotated directly: enables, IEA (4):
ABA3, SOX, AT1G30910, AT5G44720
